P2RY11
Homo sapiens, miEAA, miRTarBase mature

microRNAs (11):
- hsa-miR-1247-5p
- hsa-miR-130a-5p
- hsa-miR-23a-3p
- hsa-miR-23b-3p
- hsa-miR-23c
- hsa-miR-323a-3p
- hsa-miR-3909
- hsa-miR-4707-3p
- hsa-miR-6798-3p
- hsa-miR-6852-3p
- hsa-miR-99a-5p
